# ski

Organism: Homo sapiens
Source: Harmonizome dataset GeneRIF Biological Term Annotations
Set type: biological term
Association: gene-biological term associations from literature-supported statements describing functions of genes
Measurement: association by literature curation

SKI proto-oncogene. This gene encodes the nuclear protooncogene protein homolog of avian sarcoma viral (v-ski) oncogene. It functions as a repressor of TGF-beta signaling, and may play a role in neural tube development and muscle differentiation. [provided by RefSeq, Oct 2009] (NCBI Entrez Gene Database, 6497)

Genes (31):
- PRDM16 (PR/SET domain 16)
- STRA6 (signaling receptor and transporter of retinol STRA6)
- MIR155 (microRNA 155)
- CCND2 (cyclin D2)
- MDM2 (MDM2 proto-oncogene)
- SIRT1 (sirtuin 1)
- SKI (SKI proto-oncogene)
- PRMT5 (protein arginine methyltransferase 5)
- TGFB1 (transforming growth factor beta 1)
- SPHK1 (sphingosine kinase 1)
- MEOX2 (mesenchyme homeobox 2)
- HGF (hepatocyte growth factor)
- CDKN1A (cyclin dependent kinase inhibitor 1A)
- JUN (Jun proto-oncogene, AP-1 transcription factor subunit)
- HDAC3 (histone deacetylase 3)
- MAGEA1 (MAGE family member A1)
- SMAD3 (SMAD family member 3)
- MBTPS1 (membrane bound transcription factor peptidase, site 1)
- GATA1 (GATA binding protein 1)
- COL2A1 (collagen type II alpha 1 chain)
- SMAD7 (SMAD family member 7)
- MYB (MYB proto-oncogene, transcription factor)
- TGFA (transforming growth factor alpha)
- AURKA (aurora kinase A)
- SMAD2 (SMAD family member 2)
- AKT1 (AKT serine/threonine kinase 1)
- SKIL (SKI like proto-oncogene)
- SMAD4 (SMAD family member 4)
- TP53 (tumor protein p53)
- RARA (retinoic acid receptor alpha)
- SLAMF1 (signaling lymphocytic activation molecule family member 1)
